SK-MEL-2
Homo sapiens, Harmonizome dataset COSMIC Cell Line Gene Mutation Profiles

Set type: cell line
Association: gene-cell line associations by mutation of gene in cell line
Measurement: gene mutation by data aggregation

Genes (1158):
ABCA13 ABCA2 ABCA3 ABCA6 ABCC1 ABCC10 ABCE1 ABI3BP ABL2 ABRA ABRAXAS1 ACAA1 ACAD11 ACE ACKR1 ACP5 ACSL5 ACSM3 ACTL7A ACTL9 ACTR2 ACVR1 ADA2 ADAM18 ADAM29
ADAM32 ADAMDEC1 ADAMTS19 ADAMTS4 ADAMTS5 ADAMTS6 ADAMTSL1 ADARB2 ADGRD2 ADGRE1 ADGRE3 ADGRE4P ADGRF2P ADGRV1 ADIPOR2 ADRA2C ADRB1 AGBL2 AGXT2 AHNAK AHRR AKAP9 ALDH3A1 ALK ALPG
ALPI ALPK1 ALPK3 AMER3 ANK2 ANK3 ANKFN1 ANKRD13D ANKRD30A ANKRD30B ANKRD36 ANKRD36BP1 ANKRD52 ANO1 AP3B1 APOBEC4 ARAP3 ARFIP1 ARGFX ARHGAP11A ARHGAP15 ARHGAP21 ARHGAP23 ARHGAP26 ARHGAP31
ARHGAP36 ARHGEF25 ARHGEF26 ARHGEF40 ARID3B ARMC9 AS3MT ASPSCR1 ATF6 ATF7IP ATG13 ATP10B ATP10D ATP1A1 ATP1A3 ATP2A3 ATP2B1 ATP2B2 ATP2B4 ATRIP ATRX BAHCC1 BAZ1A BBS7 BCAP29
BCAS2 BCL2L2 BCR BICC1 BIRC6 BLTP3B BMI1 BPIFA1 BRD10 BRD4 BRSK1 BTBD3 BTBD9 BTN3A2 BTNL3 C1QC C1S C8A CABIN1 CACNA1C CACNA1G CACNA1H CADPS2 CAMLG CAMSAP3
CAMTA1 CAND2 CAP1 CAPS CATSPER3 CBFA2T3 CBX3 CCBE1 CCDC141 CCDC148 CCDC63 CCDC69 CCDC88B CCDC88C CCL4 CCNYL2 CCP110 CCT3 CCT4 CD74 CD96 CDAN1 CDC123 CDCA2 CDH24
CDH4 CDKL4 CDS1 CDYL CEACAM18 CELA2A CELA3B CELF4 CELSR3 CENPT CEP128 CEP350 CEP44 CERS4 CERS6 CFAP73 CFI CFTR CGA CHAD CHD1 CHD2 CHD7 CHD8 CHD9
CHGA CHGB CHM CHPT1 CHRM5 CHST9 CIC CILP2 CKAP4 CLCA1 CLCA4 CLCN6 CLDN11 CLDN24 CLDN6 CLEC16A CLEC5A CLMN CLN3 CLSTN2 CLSTN3 CLTCL1 CMYA5 CNBP CNTRL
COL12A1 COL14A1 COL1A2 COL24A1 COL26A1 COL4A2 COL5A1 COL6A3 CORIN CPAMD8 CPNE2 CPNE3 CPSF1 CPT1C CREB3L4 CRELD2 CROT CSMD2 CSN1S1 CSRP1 CTCFL CTDSPL2 CUL9 CXCL1 CXCL12
CYLC2 CYP1A2 CYP4A11 CYP4B1 CYTIP DAAM2 DAB1 DAB2IP DAPL1 DCAF1 DCHS2 DCN DCUN1D4 DDRGK1 DDX12P DDX18 DDX24 DDX31 DEFB124 DENND2B DENND5B DGKB DHRS12 DHX32 DICER1
DIDO1 DIXDC1 DLGAP1 DLGAP4 DLX4 DMAC2L DMBT1 DMXL1 DNAAF4 DNAH1 DNAH10 DNAH11 DNAH2 DNAH6 DNAI7 DNAJC13 DNAJC18 DNER DNMBP DNMT3L DOCK10 DOCK2 DOP1A DPYSL3 DSCAM
DSE DUSP16 DYNC1H1 DYRK3 DZANK1 ECHDC2 EFCAB9 EFHC2 EFNA3 EGLN2 EHBP1 EHD2 EHD3 EHD4 ELAPOR2 ELAVL1 ELAVL2 ELF2 ELFN2 ELMO1 ELOA ENDOU ENPP6 ENTPD3 ENTPD6
ENTPD8 ENTR1 EP300 EPB41L1 EPC1 EPHB1 EPHB2 EPHB6 EPM2AIP1 EPN2 ERAP2 ERBB4 ERC1 ERN1 ERV3-1 ESCO1 ESCO2 ESR2 ESRP1 ESRP2 ESRRG EVA1A EVPL EVX1 EXOC4
EXOSC9 EZR F2RL2 F5 FAM184A FAM81B FANCC FASN FASTKD5 FAT2 FAT4 FBLN5 FBXO22 FBXO31 FBXO34 FBXO4 FBXO40 FBXO47 FCGBP FCN3 FER1L6 FGD5 FGFR1 FHAD1 FJX1
FLG FLRT2 FMN2 FNBP4 FNDC1 FNDC3B FOCAD FOXJ2 FOXR1 FREM1 FREM2 FREM3 FRMD1 FRS2 FSBP FSCB FSCN3 FXR1 GABBR2 GABRA6 GABRP GABRR1 GABRR3 GALNT11 GALNT5
GATB GBF1 GCNT1 GDAP1L1 GDF5 GDF5-AS1 GFRA2 GIGYF1 GIMAP1 GIMAP7 GIT2 GJB6 GLIS3 GLRA2 GLRA4 GLT8D2 GNB5 GOLGA6C GOT1L1 GPALPP1 GPC1 GPD2 GPI GPR108 GPR141
GPR149 GPR179 GPR50 GPRIN2 GPT GRAMD4 GREB1 GRIA3 GRIN2C GRIP2 GRM7 GRM8 GSE1 GSTA4 GSTO2 HABP2 HADHB HAPLN1 HAX1 HDAC3 HECW1 HELLS HEPHL1 HERC1 HERC2
HHATL HHLA2 HMGB1P10 HNRNPCL1 HNRNPH3 HNRNPL HNRNPM HR HSD17B10 HTR2C HYAL4 HYDIN IDUA IFI16 IFI44L IFNGR1 IFRD2 IFT172 IFT74 IGF2BP2 IGF2R IGFN1 IL17RB IL17RD IL37
IL4R IMPDH2 INSRR INTS7 INTS8 IPPK IQCF5 IQGAP2 IRAK4 ITGA2 ITGA4 ITGB8 ITIH5 JAK3 JMJD1C JOSD1 KAT7 KATNB1 KATNIP KCNH7 KCNH8 KCNIP3 KCNIP4 KCNJ6 KCTD1
KCTD16 KCTD19 KDM1A KDM4A KDM4C KDM5D KHSRP KIAA1217 KIAA1549 KIAA1671 KIDINS220 KIF15 KIF17 KIF27 KIF2B KLF4 KLHL1 KLHL13 KLHL26 KLHL31 KLK1 KLK13 KMT2C KMT5B KRT2
KRT32 KRT71 KRT74 KRT76 KRTAP5-2 KSR2 L3MBTL1 L3MBTL3 LAMA1 LAMB4 LARP1 LCMT1 LCMT2 LCN1 LDHAL6A LHX2 LIG4 LILRB2 LILRB5 LIMCH1 LIN9 LIPI LNPEP LONRF1 LOXL4
LRCH1 LRCH2 LRGUK LRIG2 LRP2 LRPPRC LRRC53 LRRC66 LRRCC1 LRRIQ1 LRRN1 LTN1 LUC7L2 LYST MACF1 MADD MAGEC1 MAGEE1 MAGEF1 MAGI3 MAML1 MAP10 MAP3K11 MAP3K5 MAP3K6
MAP3K9 MAP4K1 MAPK8IP2 MARCHF4 MARCHF7 MATCAP1 MATCAP2 MATN2 MCM10 MCM9 MDFIC MDN1 MECR MEI1 METTL16 METTL6 MIA2 MIEF1 MIOS MKRN3 MMP24 MMS19 MOCS2 MORC1 MPDU1
MRPL37 MRPL39 MRPL51 MS4A6E MSH2 MTG2 MTMR11 MTMR9 MTNR1A MTUS1 MUC12 MUC13 MUC16 MUC2 MUC21 MUC4 MX2 MYBPC2 MYBPC3 MYH1 MYH2 MYH3 MYL10 MYNN MYO18B
MYO1C MYO1G MYO9A MYOM2 MYPN MYRIP NAA20 NACA NAGLU NAMPT NAP1L1 NAPB NARS1 NAT2 NAT8 NBEA NCAPD2 NCAPG2 NCBP1 NCR3LG1 NDST2 NDUFS1 NEK1 NEXMIF NFASC
NFATC1 NINL NISCH NLN NLRP3 NME6 NME8 NOTCH1 NOTCH2 NOTCH2NLA NOTCH3 NOTCH4 NOTO NOXRED1 NPL NPNT NPY1R NPY5R NR1I3 NR5A2 NRAS NRCAM NRP2 NRROS NRXN1
NSMAF NSUN7 NT5DC3 NTNG1 NTRK2 NTSR2 NUBP1 NUTM2B NYNRIN OLAH OMG OR10A7 OR11G2 OR14J1 OR1C1 OR1D2 OR1L1 OR4C16 OR4M2 OR4N2 OR4N4 OR51A2 OR51F1 OR51I1 OR52N2
OR5C1 OR8D4 OR8H1 OR8S1 OSBPL8 OSMR OTOGL OTX2 OXA1L P4HB PADI1 PAIP1 PALM PAMR1 PAPOLA PAPSS1 PARP1 PARP9 PCDH11X PCDH20 PCDHA11 PCDHA2 PCDHA5 PCDHA6 PCDHAC2
PCDHB14 PCDHB4 PCDHGA6 PCDHGA9 PCDHGB2 PCED1A PCK2 PCLO PCNT PDCD11 PDE1C PDE4DIP PDGFRL PDPR PER1 PEX14 PEX6 PFAS PGK2 PHKB PHKG2 PHRF1 PHTF1 PIF1 PIGN
PIK3C3 PIK3CG PIP5K1B PITRM1 PIWIL3 PKD2L2 PKHD1 PKHD1L1 PKP2 PKP3 PLA2G4C PLCB4 PLCD4 PLCG2 PLD1 PLEC PLEKHG5 PLEKHM3 PLK4 PLXNA4 PLXNB3 PML PMS2 PNMA1 POLD2
POLE POLH POLQ POLR2E POLR2F POLR3B POM121C POPDC3 PPBP PPEF2 PPFIA1 PPFIA4 PPM1M PPP2R3A PPP3CA PPP4R2 PRAG1 PRDM14 PRDM2 PRKCQ PRKDC PRLH PRMT6 PRMT7 PRMT9
PROKR1 PROX1 PROX2 PRSS22 PRSS37 PRTFDC1 PRUNE2 PSAPL1 PSMC4 PSTPIP1 PTCH1 PTCH2 PTCHD3 PTDSS2 PTPN20CP PTPRC PTPRD PTPRK PTPRR PTPRZ1 PUS7 PXDNL R3HCC1L RAB11FIP1 RAB3IP
RAD52 RADIL RALGAPB RANBP2 RAPGEF4 RARS1 RASAL1 RBFOX1 RBL1 RBMS1 RBPJL RECQL5 RELL2 RELN REV3L RFC4 RFT1 RGMA RGS17 RIC3 RIMS2 RIN3 RIOX2 RLN1 RND1
RNGTT ROCK2 ROR2 RPF2 RPGRIP1 RPL18A RPL22 RPS15A RPS27 RPS6KA4 RPS6KC1 RPS9 RUFY2 RUFY3 RUNX1 RUSC2 RXFP2 RYR1 RYR2 RYR3 SACK1A SAFB SALL1 SALL2 SALL4
SAMD9L SAP30L SART3 SASH1 SASH3 SCAF4 SCAPER SCARA3 SCN1A SCN1B SCN2A SCN5A SCN7A SCN8A SCP2 SCUBE3 SDCCAG8 SEC16A SEC24B SEMG1 SERINC1 SERPINA12 SERPINA7 SERPINI1 SETBP1
SETD2 SETX SFI1 SFTPA2 SGK1 SGK3 SGSM1 SH2D3A SHANK2 SHC2 SHE SHISAL1 SI SIPA1L1 SLC12A3 SLC13A1 SLC16A14 SLC1A4 SLC1A6 SLC25A25 SLC25A33 SLC26A10P SLC26A4 SLC27A3 SLC2A4
SLC34A1 SLC34A2 SLC38A10 SLC38A4 SLC39A14 SLC40A1 SLC43A3 SLC45A4 SLC46A3 SLC5A6 SLC61A1 SLC71A1 SLC71A2 SLC7A3 SLC9A4 SLCO1B1 SLCO1B3 SLCO1C1 SLCO2B1 SLF1 SLITRK3 SMC6 SMG6 SMG7 SMTN
SMU1 SNX12 SOAT2 SOHLH1 SOS2 SPAG17 SPAG8 SPATA6 SPEF2 SPEG SPESP1 SPHKAP SPINK1 SPINK5 SPMAP2 SPOCD1 SPRR2D SPTA1 SPTLC1 SRGAP2 SRP72 SRSF6 SRY SS18L1 SSB
SSH2 SSRP1 ST6GALNAC1 STAG1 STARD9 STOML1 STRN3 STRN4 STX1B SULT1C3 SUN2 SVEP1 SYCP1 SYK SYN3 SYNE1 SYNGAP1 SYNPO SYNRG SYT16 TAB2 TAF1L TAOK2 TAOK3 TARS2
TAS1R1 TAS2R38 TATDN2 TBC1D14 TBC1D15 TBK1 TBX15 TC2N TCERG1 TCF4 TCN1 TECR TEK TENM1 TENM2 TET1 TET2 TET3 TEX101 TEX2 TFR2 THADA THSD7B TIAM2 TINAG
TLCD2 TM9SF3 TMC7 TMEM11 TMEM132C TMEM181 TMEM183A TMEM192 TMEM255B TMEM40 TMF1 TMPRSS11D TNFAIP8 TNFRSF11B TNFSF8 TNIK TNNC2 TNPO1 TNRC6C TNS3 TOP3A TOPBP1 TP53 TPCN2 TPH2
TPM2 TPPP3 TPSD1 TRAK1 TRANK1 TRIM46 TRIM50 TRIM66 TRIM68 TRIM9 TRIP6 TRPA1 TRPC1 TSNAXIP1 TSPAN31 TTC23 TTC3 TTN TUBGCP2 TUT4 TYW1 UACA UBA6 UBASH3A UBE2D3
UBE2E2 UBE2O UBN2 UBR5 UBXN11 UGDH UGGT1 UGT1A3 UGT2B17 ULK2 UNC13A UNC45A UNC45B UNC79 UNC80 UPB1 UPF3B UPK1A USH2A USP38 USP45 USP53 USP9X UTP20 UVRAG
VDAC3 VNN1 VPS13A VPS33B VPS41 VWA3B VWA5B2 VWDE WAC WARS2 WDFY4 WDR47 WDR64 WDR75 WDR77 WDR87 WFIKKN2 WIPF3 WNT3A WNT7A WRAP53 XIRP2 XRCC6 XRN2 YIPF2
YLPM1 YTHDF1 ZBBX ZBTB1 ZBTB11 ZBTB14 ZBTB2 ZBTB20 ZC3H4 ZCCHC2 ZDHHC11 ZDHHC13 ZDHHC18 ZDHHC2 ZDHHC3 ZER1 ZFHX3 ZFHX4 ZFP42 ZFYVE21 ZHX1 ZMIZ2 ZMYM2 ZMYND10 ZNF112
ZNF212 ZNF22 ZNF222 ZNF253 ZNF257 ZNF28 ZNF280A ZNF292 ZNF324 ZNF350 ZNF365 ZNF366 ZNF391 ZNF407 ZNF470 ZNF492 ZNF496 ZNF510 ZNF536 ZNF540 ZNF546 ZNF616 ZNF668 ZNF7 ZNF716
ZNF732 ZNF780B ZNF812P ZNF90 ZNF99 ZP4 ZSCAN4 ZSWIM8
